Organism: Mus musculus
Source: miEAA, miRBase Chromosomes mature

microRNAs (79):
- mmu-miR-6975-3p
- mmu-miR-8094
- mmu-miR-12190-3p
- mmu-miR-7667-3p
- mmu-miR-7216-3p
- mmu-miR-12189-3p
- mmu-miR-219a-1-3p
- mmu-miR-6976-3p
- mmu-miR-693-5p
- mmu-miR-6967-3p
- mmu-miR-3083-5p
- mmu-miR-693-3p
- mmu-miR-6970-5p
- mmu-miR-5709-5p
- mmu-miR-7217-5p
- mmu-miR-6974-5p
- mmu-miR-3082-3p
- mmu-miR-6970-3p
- mmu-miR-6968-3p
- mmu-miR-6973a-3p
- mmu-miR-7218-5p
- mmu-miR-3082-5p
- mmu-miR-6965-3p
- mmu-miR-6969-5p
- mmu-miR-1195
- mmu-miR-6976-5p
- mmu-miR-877-5p
- mmu-miR-219a-5p
- mmu-miR-6969-3p
- mmu-miR-219c-5p
- mmu-miR-692
- mmu-miR-6968-5p
- mmu-miR-7218-3p
- mmu-miR-1894-5p
- mmu-miR-12188-3p
- mmu-miR-6972-3p
- mmu-miR-99b-5p
- mmu-miR-7677-5p
- mmu-miR-6967-5p
- mmu-miR-877-3p
- mmu-miR-6420
- mmu-miR-3547-5p
- mmu-miR-12188-5p
- mmu-miR-7677-3p
- mmu-miR-125a-5p
- mmu-miR-7216-5p
- mmu-miR-6971-5p
- mmu-miR-219c-3p
- mmu-miR-5709-3p
- mmu-miR-99b-3p
- mmu-miR-6975-5p
- mmu-miR-3547-3p
- mmu-miR-3083b-5p
- mmu-miR-125a-3p
- mmu-miR-6966-5p
- mmu-miR-6965-5p
- mmu-miR-5125
- mmu-miR-7667-5p
- mmu-miR-6973a-5p
- mmu-let-7e-3p
- mmu-let-7e-5p
- mmu-miR-6972-5p
- mmu-miR-5134-5p
- mmu-miR-6974-3p
- mmu-miR-7b-5p
- mmu-miR-6977-3p
- mmu-miR-3083-3p
- mmu-miR-7217-3p
- mmu-miR-3083b-3p
- mmu-miR-6966-3p
- mmu-miR-5134-3p
- mmu-miR-1894-3p
- mmu-miR-6978-3p
- mmu-miR-7214-5p
- mmu-miR-6977-5p
- mmu-miR-6978-5p
- mmu-miR-7214-3p
- mmu-miR-7b-3p
- mmu-miR-6971-3p

microRNA set: Chromosome 17
